# resistance to chemicals: increased (chloroquine)

Organism: Candida albicans SC5314
Source: Candida Genome Database phenotype annotations

Genes whose perturbation gives this phenotype (1):
- ATG9 (autophagy protein): null, homozygous diploid, classical genetics PMID:40900204

Parent terms: is a resistance to chemicals: increased
